Organism: Homo sapiens
Source: Harmonizome dataset TargetScan Predicted Conserved microRNA Targets
Set type: microRNA
Association: target gene-microRNA associations predicted using conserved miRNA seed sequences
Measurement: association by computational motif search

Genes (235):
ANKHD1, EPS15, PDZD2, LGI2, RNF216, SYTL2, SRRM4, GOPC, DNAJA2, USP6, HECW1, USP32, ZZEF1, TACR1, DCC, RNGTT, EMC6, SH2B2, DNAJC8, FBXO21, ZNF322, HOXB3, KDM5B, CLCN4, MTF2,
CDK13, HNRNPUL2, CIT, FAM76B, DGKD, MYCN, MYB, PPP1R3F, BTG1, FZD1, SCN9A, CTNND2, ARL6IP1, DPYSL2, HOXA5, SEMA4B, APLP2, TGFBR1, SLC6A1, ZC3H6, PDE5A, TRAM2, BMP8B, BBC3, SORCS1,
TTBK1, BBS12, AGPS, RIMS2, SCN1A, MGAT4A, ZBTB43, SLC7A14, BAG4, TBR1, CHIC1, CSMD1, NEMP1, ANKIB1, SVEP1, MAP2, PAQR9, STRN3, CRYBG1, TGFBR2, KHDRBS2, ANO4, NRXN1, N4BP2L2, TM9SF4,
GLYR1, PPP1R12B, SRSF3, SNN, TOX4, SENP1, SATB2, ARHGAP18, SLC35F1, ATRN, MBD2, TRA2B, ACVR1B, TASOR, NKX3-1, TRIM71, TMEM248, SP6, HDAC5, TOR1AIP2, ZNF688, LAMP1, YWHAB, APC2, PAM,
MMGT1, FOXO1, SIX3, EIF4G2, RUSC1, CASC3, CTRL, SELENOT, TNRC6C, ZFAND5, ELK1, CLASP1, PUM2, ACTR1A, AXL, CTNNB1, LRIT1, MAGI1, SEMA4F, SYS1, DYRK1A, JARID2, DDX5, RETREG1, MTCL1,
LMTK2, GSK3B, CRTC2, SINHCAF, PXMP4, PICK1, CAST, TSPOAP1, PKNOX1, RAB15, AFF2, DCP1A, GRB10, HSF2, BCL9L, POU2F1, CDX2, GFER, B3GALT5, DNAJB5, CCL22, SLC9A1, PHIP, SCN2A, GATAD2B,
CLEC16A, GLG1, KMT2D, TRIOBP, CNNM1, SCN2B, GRB2, SDC3, PIP4K2B, SBF1, PTPRO, CELF2, BOD1, STX5, UBN2, MID1IP1, FHL1, GPR85, FBXO41, SEMA6A, TMOD2, NCOA1, EIF4G1, DND1, RNF24,
NFATC3, ATG7, BMP8A, SIRPA, TRDMT1, KPNA3, ILRUN, SYNCRIP, GARRE1, KLF12, TLX3, PI4K2A, LCLAT1, SLC4A7, MPRIP, SETD1A, ZNF704, NOL4L, KPNA4, LEMD2, KCMF1, MAP3K11, PRTG, CLDN7, ASIC1,
TOMM34, IKBKB, RAB8B, TRPS1, ARHGEF37, FBXL20, GJA3, ULK2, PPP3CA, YIPF6, DCLRE1B, PALM2AKAP2, NR4A3, PAX5, AURKA, PNMA5, RORA, MARK4, PRCD, RIMS4, TSHZ2, MXD1, ANTXR2, ANKRD52, TEAD1,
RNF40, GPC1, HIC2, SF3A1, PAX2, LRP4, ZHX3, FMNL3, SPRY3, ZNF696

Set: hsa-miR-4438
Link: http://www.targetscan.org/cgi-bin/targetscan/vert_70/targetscan.cgi?mirg=hsa-miR-4438
